Organism: Drosophila melanogaster
Source: Gene Ontology annotations
Aspect: molecular function
Evidence codes: IDA direct assay

Genes annotated directly (1):
- DhpD: enables, IDA; IDA PMID:19567870

GO term: dihydropterin deaminase activity
Catalysis of the reaction: 7,8-dihydropterin + H2O = 7,8-dihydrolumazine + NH4+.
Identifier: GO:0004153
Parent terms: is a hydrolase activity, acting on carbon-nitrogen (but not peptide) bonds, in cyclic amidines; is a deaminase activity
